CD8-positive, alpha-beta T cell differentiation
Rattus norvegicus, Gene Ontology annotations

The process in which a relatively unspecialized T cell acquires specialized features of a mature CD8-positive, alpha-beta T cell.

Identifier: GO:0043374
Synonyms: CD8-positive, alpha-beta T lymphocyte differentiation; CD8-positive, alpha-beta T-cell differentiation; CD8-positive, alpha-beta T-lymphocyte differentiation
Parent terms: is a CD8-positive, alpha-beta T cell activation; is a alpha-beta T cell differentiation
Child terms with annotated genes: CD8-positive, alpha-beta intraepithelial T cell differentiation (1); CD8-positive, alpha-beta T cell differentiation involved in immune response (2); CD8-positive, alpha-beta T cell lineage commitment (2)
Aspect: biological process
Evidence codes: IBA biological aspect of ancestor; ISO sequence orthology

Genes annotated directly (1):
- Tnfsf8 (TNF superfamily member 8): acts upstream of or within, ISO | involved in, IBA

Genes annotated directly: acts upstream of or within, ISO (5):
- Irf1 (interferon regulatory factor 1)
- Otud5 (OTU deubiquitinase 5)
- Pax1 (paired box 1)
- Psmb11 (proteasome subunit beta 11)
- Satb1 (SATB homeobox 1)

Further genes annotated to more specific terms (5):
- Eomes (eomesodermin)
- Tox (thymocyte selection-associated high mobility group box)
- Ifng (interferon gamma)
- Bcl2 (BCL2, apoptosis regulator)
- Gpr18 (G protein-coupled receptor 18)
